# negative regulation of growth plate cartilage chondrocyte proliferation

Organism: Rattus norvegicus
Source: Gene Ontology annotations
Aspect: biological process
Evidence codes: ISO sequence orthology

Any process that decreases the rate, frequency, or extent of the multiplication or reproduction of chondrocytes in a growing endochondral bone, resulting in the expansion of a cell population.

Genes annotated directly (1):
- Dspp (dentin sialophosphoprotein): acts upstream of or within, ISO

Identifier: GO:0061914
Parent terms: is a regulation of growth plate cartilage chondrocyte proliferation; is a negative regulation of cell population proliferation; is a negative regulation of organ growth
Regulates: negatively regulates growth plate cartilage chondrocyte proliferation
